GO term: presynaptic membrane assembly
Species: Caenorhabditis elegans
Database: Gene Ontology annotations
Description: The aggregation, arrangement and bonding together of a set of components to form a presynaptic membrane, including any proteins associated with the membrane, but excluding other cellular components. A presynaptic membrane is a specialized area of membrane of the axon terminal that faces the plasma membrane of the neuron or muscle fiber with which the axon terminal establishes a synaptic junction.
Identifier: GO:0097105
Synonyms: pre-synaptic membrane assembly
Parent terms: is a membrane assembly; is a presynaptic membrane organization; part of presynapse assembly
Aspect: biological process
Evidence codes: IBA biological aspect of ancestor

Genes annotated directly (1):
- nlg-1 (Carboxylesterase type B domain-containing protein;Neuroligin-1): involved in, IBA
